Organism: Homo sapiens
Source: MSigDB 2026.2.Hs, KEGG legacy pathways

Members (56):
- TUBA1A (tubulin alpha 1a)
- TUBB4B (tubulin beta 4B class IVb)
- WAS (WASP actin nucleation promoting factor)
- TUBA3E (tubulin alpha 3e)
- CTNNB1 (catenin beta 1)
- OCLN (occludin)
- ARPC4 (actin related protein 2/3 complex subunit 4)
- TUBB (tubulin beta class I)
- CD14 (CD14 molecule)
- ARPC2 (actin related protein 2/3 complex subunit 2)
- TUBAL3 (tubulin alpha like 3)
- ROCK1 (Rho associated coiled-coil containing protein kinase 1)
- TUBB1 (tubulin beta 1 class VI)
- NCK1 (NCK adaptor protein 1)
- TUBB4A (tubulin beta 4A class IVa)
- TUBB6 (tubulin beta 6 class V)
- CTTN (cortactin)
- CDC42 (cell division cycle 42)
- ACTG1 (actin gamma 1)
- TUBA8 (tubulin alpha 8)
- CDH1 (cadherin 1)
- ARPC1B (actin related protein 2/3 complex subunit 1B)
- TUBB2B (tubulin beta 2B class IIb)
- HCLS1 (hematopoietic cell-specific Lyn substrate 1)
- ABL1 (ABL proto-oncogene 1, non-receptor tyrosine kinase)
- ITGB1 (integrin subunit beta 1)
- TUBB8 (tubulin beta 8 class VIII)
- ARHGEF2 (Rho/Rac guanine nucleotide exchange factor 2)
- CLDN1 (claudin 1)
- KRT18 (keratin 18)
- ACTB (actin beta)
- ARPC1A (actin related protein 2/3 complex subunit 1A)
- NCK2 (NCK adaptor protein 2)
- WASL (WASP like actin nucleation promoting factor)
- EZR (ezrin)
- TLR4 (toll like receptor 4)
- ARPC5L (actin related protein 2/3 complex subunit 5 like)
- YWHAZ (tyrosine 3-monooxygenase/tryptophan 5-monooxygenase activation protein zeta)
- PRKCA (protein kinase C alpha)
- YWHAQ (tyrosine 3-monooxygenase/tryptophan 5-monooxygenase activation protein theta)
- TUBB7P (tubulin beta 7 pseudogene)
- TUBA3C (tubulin alpha 3c)
- FYN (FYN proto-oncogene, Src family tyrosine kinase)
- TUBB2A (tubulin beta 2A class IIa)
- TLR5 (toll like receptor 5)
- ROCK2 (Rho associated coiled-coil containing protein kinase 2)
- TUBA1B (tubulin alpha 1b)
- ARPC5 (actin related protein 2/3 complex subunit 5)
- LY96 (lymphocyte antigen 96)
- TUBA3D (tubulin alpha 3d)
- ARPC3 (actin related protein 2/3 complex subunit 3)
- NUCLEOLIN (nucleolin multifunctional protein)
- TUBA4A (tubulin alpha 4a)
- TUBB3 (tubulin beta 3 class III)
- TUBA1C (tubulin alpha 1c)
- RHOA (ras homolog family member A)

Gene set: KEGG_PATHOGENIC_ESCHERICHIA_COLI_INFECTION
Pathogenic Escherichia coli infection. Eenteropathogenic E. coli (EPEC) and enterohemorrhagic E. coli (EHEC) are closely related pathogenic strains of Escherichia coli. The hallmark of EPEC/EHEC infections is induction of attaching and effacing (A/E) lesions that damage intestinal epithelial cells. The capacity to form A/E lesions is encoded mainly by the locus of enterocyte effacement (LEE) pathogenicity island. Tir, Map, EspF, EspG are known LEE-encoded effector proteins secreted via the type III secretion system, which is also LEE-encoded, into the host cell. EPEC and EHEC Tir's link the extracellular bacterium to the cell cytoskeleton. Map and EspF are involved in mitochondrion membrane permeabilization. EspG interacts with tubulins and stimulates microtubule destabilization. LEE-encoded adhesin or intimin (Eae) is exported via the general secretory pathway to the periplasm, where it is inserted into the outer membrane. In addition to Tir, two potential host cell-carried intimin receptors, beta1 integrin (ITGB1) and nucleolin (NCL), have so far been identified. The distinguishing feature of EHEC is the elaboration of Shiga-like toxin (Stx). Stx cleaves ribosomal RNA, thereby disrupting protein synthesis and killing the intoxicated epithelial or endothelial cells.
Exact source: hsa05130
